triphosphoric monoester hydrolase activity
Gallus gallus, Gene Ontology annotations

Catalysis of the hydrolysis of a triphosphoester to give a triphosphate group and a free hydroxyl group.

Identifier: GO:0016793
Parent terms: is a phosphoric ester hydrolase activity
Child terms with annotated genes: dGTPase activity (1); deoxynucleoside triphosphate hydrolase activity (1)
Aspect: molecular function
Evidence codes: ISS sequence or structural similarity

Genes annotated directly (1):
- SAMHD1 (SAM and HD domain containing deoxynucleoside triphosphate triphosphohydrolase 1): enables, ISS
